gallbladder carcinoma
Mus musculus, Alliance of Genome Resources disease annotations

A gallbladder cancer that has material basis in abnormally proliferating cells derives from epithelial cells.

Identifier: DOID:4948
Synonyms: cancer of the gallbladder; carcinoma of gallbladder
Parent terms: is a carcinoma; is a gallbladder cancer
Child terms with annotated genes: gallbladder adenocarcinoma (4); adenosquamous gallbladder carcinoma (2)
Evidence codes: IEA electronic annotation

Associated genes (17):
- Abo (ABO, alpha 1-3-N-acetylgalactosaminyltransferase and alpha 1-3-galactosyltransferase): implicated via orthology, IEA based on ABO (Hsa)
- Actr3 (ARP3 actin-related protein 3): marker via orthology, IEA based on ACTR3 (Hsa)
- Antxr1 (anthrax toxin receptor 1): marker via orthology, IEA based on ANTXR1 (Hsa)
- Birc3 (baculoviral IAP repeat-containing 3): marker via orthology, IEA based on BIRC3 (Hsa)
- Cfl1 (cofilin 1, non-muscle): marker via orthology, IEA based on CFL1 (Hsa)
- Clptm1l (CLPTM1-like): implicated via orthology, IEA based on CLPTM1L (Hsa)
- Gpx3 (glutathione peroxidase 3): marker via orthology, IEA based on GPX3 (Hsa)
- Il10 (interleukin 10): implicated via orthology, IEA based on IL10 (Hsa)
- Mir155 (microRNA 155): marker via orthology, IEA based on MIR155 (Hsa)
- Mtus1 (mitochondrial tumor suppressor 1): marker via orthology, IEA based on MTUS1 (Hsa)
- Ptch1 (patched 1): marker via orthology, IEA based on PTCH1 (Hsa)
- Rac1 (Rac family small GTPase 1): marker via orthology, IEA based on RAC1 (Hsa)
- Tert (telomerase reverse transcriptase): implicated via orthology, IEA based on TERT (Hsa)
- Tgfa (transforming growth factor alpha): marker via orthology, IEA based on TGFA (Hsa)
- Tjp1 (tight junction protein 1): marker via orthology, IEA based on TJP1 (Hsa)
- Tymp (thymidine phosphorylase): marker via orthology, IEA based on TYMP (Hsa)
- Ubr5 (ubiquitin protein ligase E3 component n-recognin 5): implicated via orthology, IEA based on UBR5 (Hsa)

Further genes annotated to more specific terms (4):
Ace Cdk1 Ddr2 Ifitm1
